Organism: Mus musculus
Source: Enrichr library MGI Mammalian Phenotype 2017
Set type: genes associated with a phenotype

Genes (40):
- Cyp19a1 (cytochrome P450, family 19, subfamily a, polypeptide 1)
- Hsf2 (heat shock factor 2)
- Casp3 (caspase 3)
- Esr2 (estrogen receptor 2 (beta))
- Kiss1 (KiSS-1 metastasis-suppressor)
- Fos (Fos proto-oncogene, AP-1 transcription factor subunit)
- Foxl2 (forkhead box L2)
- Bax (BCL2-associated X protein)
- Faap20 (Fanconi anemia core complex associated protein 20)
- Sry (sex determining region of Chr Y)
- Ghr (growth hormone receptor)
- Inha (inhibin alpha)
- Chst3 (carbohydrate sulfotransferase 3)
- Acvr2a (activin receptor IIA)
- Esr1 (estrogen receptor 1 (alpha))
- Apc (APC, WNT signaling pathway regulator)
- Il33 (interleukin 33)
- Nobox (NOBOX oogenesis homeobox)
- Lats1 (large tumor suppressor)
- Pabpc1l (poly(A) binding protein, cytoplasmic 1-like)
- Ddx20 (DEAD box helicase 20)
- Mcm8 (minichromosome maintenance 8 homologous recombination repair factor)
- Kiss1r (KISS1 receptor)
- Lfng (LFNG O-fucosylpeptide 3-beta-N-acetylglucosaminyltransferase)
- Adrm1 (adhesion regulating molecule 1 26S proteasome ubiquitin receptor)
- Kit (Kit proto-oncogene receptor tyrosine kinase)
- Mei4 (meiotic double-stranded break formation protein 4)
- Inhba (inhibin beta-A)
- Smpd3 (sphingomyelin phosphodiesterase 3, neutral)
- Dmc1 (DNA meiotic recombinase 1)
- Irs2 (insulin receptor substrate 2)
- Tbpl2 (TATA box binding protein like 2)
- Gja1 (gap junction protein, alpha 1)
- Foxc1 (forkhead box C1)
- Npc1 (NPC intracellular cholesterol transporter 1)
- Fads2 (fatty acid desaturase 2)
- Sox3 (SRY (sex determining region Y)-box 3)
- Lhb (luteinizing hormone beta)
- Camk4 (calcium/calmodulin-dependent protein kinase IV)
- Oas1b (2'-5' oligoadenylate synthetase 1B)

Gene list: MP:0001131 abnormal ovarian follicle morphology
